Organism: Homo sapiens
Source: miEAA, miRWalk GO mature

microRNAs (25):
hsa-miR-30d-5p hsa-miR-124-3p hsa-miR-423-5p hsa-miR-421 hsa-miR-155-5p hsa-miR-106a-5p hsa-miR-373-3p hsa-miR-193b-3p hsa-miR-1-3p hsa-miR-196a-5p hsa-miR-29c-3p hsa-miR-23a-3p hsa-miR-186-5p hsa-miR-324-5p hsa-miR-96-5p hsa-miR-17-5p hsa-miR-7-5p hsa-miR-26b-5p hsa-miR-1296-5p hsa-miR-320a-3p hsa-miR-16-5p hsa-miR-133a-3p hsa-miR-335-5p hsa-miR-30e-5p hsa-miR-20a-5p

microRNA set: GO0042301 phosphate ion binding
